Gene list: WP_ARYL_HYDROCARBON_RECEPTOR_RESPONSE_TO_MAIN_MEDIATORS_PAH_AND_TCDD
Species: Homo sapiens
Database: MSigDB 2026.2.Hs, WikiPathways
Description: Aryl hydrocarbon receptor response to main mediators PAH and TCDD
Exact source: WP2586

Members (46):
- AHR (aryl hydrocarbon receptor)
- AHRR (aryl hydrocarbon receptor repressor)
- AIP (AHR interacting HSP90 co-chaperone)
- ARNT (aryl hydrocarbon receptor nuclear translocator)
- CCL1 (C-C motif chemokine ligand 1)
- CD36 (CD36 molecule (CD36 blood group))
- CDC37 (cell division cycle 37, HSP90 cochaperone)
- CDK2 (cyclin dependent kinase 2)
- CDKN1A (cyclin dependent kinase inhibitor 1A)
- CDKN1B (cyclin dependent kinase inhibitor 1B)
- CYP1A1 (cytochrome P450 family 1 subfamily A member 1)
- CYP1A2 (cytochrome P450 family 1 subfamily A member 2)
- CYP1B1 (cytochrome P450 family 1 subfamily B member 1)
- E2F1 (E2F transcription factor 1)
- EGFR (epidermal growth factor receptor)
- EP300 (EP300 lysine acetyltransferase)
- ESR1 (estrogen receptor 1)
- FGF21 (fibroblast growth factor 21)
- GCLC (glutamate-cysteine ligase catalytic subunit)
- HPGDS (hematopoietic prostaglandin D synthase)
- HRAS (HRas proto-oncogene, GTPase)
- HSP90AA1 (heat shock protein 90 alpha family class A member 1)
- KLF6 (KLF transcription factor 6)
- KRAS (KRas proto-oncogene, GTPase)
- LPL (lipoprotein lipase)
- MAP2K1 (mitogen-activated protein kinase kinase 1)
- MAPK1 (mitogen-activated protein kinase 1)
- MYC (MYC proto-oncogene, bHLH transcription factor)
- NCOA7 (nuclear receptor coactivator 7)
- NCOR2 (nuclear receptor corepressor 2)
- NF1 (neurofibromin 1)
- NFE2L2 (NFE2 like bZIP transcription factor 2)
- NFKB1 (nuclear factor kappa B subunit 1)
- NQO1 (NAD(P)H quinone dehydrogenase 1)
- NRAS (NRAS proto-oncogene, GTPase)
- NRIP1 (nuclear receptor interacting protein 1)
- PLAGL1 (PLAG1 like zinc finger 1)
- PSRC1 (proline and serine rich coiled-coil 1)
- PTGS2 (prostaglandin-endoperoxide synthase 2)
- RAF1 (Raf-1 proto-oncogene, serine/threonine kinase)
- RB1 (RB transcriptional corepressor 1)
- RELA (RELA proto-oncogene, NF-kB subunit)
- RET (ret proto-oncogene)
- SRC (SRC proto-oncogene, non-receptor tyrosine kinase)
- TNF (tumor necrosis factor)
- VEGFA (vascular endothelial growth factor A)
